# abnormal motor neuron dendrite morphology

Organism: Mus musculus
Source: Mouse Genome Informatics, Mammalian Phenotype annotations of single-gene genotypes

any structural anomaly of the highly branched tree-like process of cells that innervate an effector (muscle or glandular) tissue and are responsible for transmission of motor impulses

Genes whose perturbation gives this phenotype (2):
- Litchi (long non-coding RNA in Chat intron): Litchi<em1Jnch>/Litchi<em1Jnch> PMID:38433925
- Mdga2 (MAM domain containing glycosylphosphatidylinositol anchor 2): Mdga2<Tg(Prnp-PFN1*G118V)838Kiaei>/Mdga2<+> PMID:28040732

Identifier: MP:0020336
Parent terms: is a abnormal dendrite morphology
